Organism: Mus musculus
Source: TransmiR v3, ChIP-seq

Level 1: binding at a predicted promoter (111):
mmu-let-7a-2 mmu-let-7i mmu-mir-100 mmu-mir-101c mmu-mir-10a mmu-mir-1191b mmu-mir-12181 mmu-mir-12182 mmu-mir-12185 mmu-mir-12186 mmu-mir-12188 mmu-mir-12191 mmu-mir-12194 mmu-mir-12197 mmu-mir-1231 mmu-mir-125b-1 mmu-mir-125b-2 mmu-mir-128-1 mmu-mir-129-2 mmu-mir-133c mmu-mir-138-2 mmu-mir-146a mmu-mir-1843a mmu-mir-1893 mmu-mir-1927
mmu-mir-1932 mmu-mir-1933 mmu-mir-1941 mmu-mir-1945 mmu-mir-1949 mmu-mir-1954 mmu-mir-1962 mmu-mir-1966 mmu-mir-1970b mmu-mir-1970c mmu-mir-208a mmu-mir-210 mmu-mir-219a-2 mmu-mir-22 mmu-mir-23a mmu-mir-23b mmu-mir-24-1 mmu-mir-24-2 mmu-mir-27a mmu-mir-27b mmu-mir-29a mmu-mir-29b-1 mmu-mir-3086 mmu-mir-3092 mmu-mir-3094
mmu-mir-3098 mmu-mir-3100 mmu-mir-3103 mmu-mir-335 mmu-mir-3473e mmu-mir-365-2 mmu-mir-378b mmu-mir-486a mmu-mir-499 mmu-mir-5104b mmu-mir-5106 mmu-mir-5113 mmu-mir-5114 mmu-mir-5124a mmu-mir-5135 mmu-mir-5615-1 mmu-mir-5624 mmu-mir-5625 mmu-mir-5627 mmu-mir-568 mmu-mir-5710 mmu-mir-6236 mmu-mir-6349 mmu-mir-6367 mmu-mir-6390
mmu-mir-6391 mmu-mir-6397 mmu-mir-6516 mmu-mir-670 mmu-mir-693 mmu-mir-6947 mmu-mir-6948 mmu-mir-6953 mmu-mir-6973b mmu-mir-6982 mmu-mir-6994 mmu-mir-6997 mmu-mir-7015 mmu-mir-7024 mmu-mir-7044 mmu-mir-7053 mmu-mir-7054 mmu-mir-7055 mmu-mir-7065 mmu-mir-7085 mmu-mir-7091 mmu-mir-711 mmu-mir-7119 mmu-mir-713 mmu-mir-719
mmu-mir-721 mmu-mir-7212 mmu-mir-7220 mmu-mir-7236 mmu-mir-7651 mmu-mir-7673 mmu-mir-7680 mmu-mir-8105 mmu-mir-8107 mmu-mir-8111 mmu-mir-8119

Level 2: binding at a promoter supported by high-throughput data (66):
- mmu-mir-686
- mmu-mir-1191a
- mmu-mir-6986
- mmu-mir-6387
- mmu-mir-1956
- mmu-mir-3084-2
- mmu-mir-7073
- mmu-mir-7670
- mmu-mir-7048
- mmu-mir-6933
- mmu-mir-8101
- mmu-mir-6987
- mmu-mir-3057
- mmu-mir-6971
- mmu-mir-6900
- mmu-mir-6955
- mmu-mir-6995
- mmu-mir-207
- mmu-mir-7672
- mmu-mir-6938
- mmu-mir-7115
- mmu-mir-6898
- mmu-mir-6970
- mmu-mir-8092
- mmu-mir-186
- mmu-mir-1843b
- mmu-mir-1291
- mmu-mir-8094
- mmu-mir-151
- mmu-mir-21a
- mmu-mir-1929
- mmu-mir-30c-1
- mmu-mir-6966
- mmu-mir-3066
- mmu-mir-5116
- mmu-mir-33
- mmu-mir-350
- mmu-mir-7012
- mmu-mir-6908
- mmu-mir-3062
- mmu-mir-7017
- mmu-mir-6907
- mmu-mir-1983
- mmu-mir-6975
- mmu-mir-6912
- mmu-mir-6988
- mmu-mir-7008
- mmu-mir-1982
- mmu-mir-6913
- mmu-mir-6984
- mmu-mir-707
- mmu-mir-3084-1
- mmu-mir-8093
- mmu-mir-5619
- mmu-mir-7068
- mmu-mir-30e
- mmu-mir-664
- mmu-mir-6967-1
- mmu-mir-7646
- mmu-mir-6946
- mmu-mir-6359
- mmu-mir-6371
- mmu-mir-7071
- mmu-mir-6899
- mmu-mir-7674
- mmu-mir-6905

Transcription factor: Mef2c (myocyte enhancer factor 2C)
